Organism: Mus musculus
Source: miEAA, GO Annotations indirect mature

microRNAs (9):
mmu-miR-140-3p, mmu-miR-329-3p, mmu-miR-340-5p, mmu-miR-362-3p, mmu-miR-466f-3p, mmu-miR-466q, mmu-miR-467f, mmu-miR-497b, mmu-miR-669c-3p

microRNA set: metanephric ascending thin limb development (GO:0072218)
